microRNA set: meiotic spindle assembly (GO:0090306)
Species: Mus musculus
Database: miEAA, GO Annotations indirect mature

microRNAs (7):
mmu-miR-3076-3p, mmu-miR-761, mmu-miR-3475-3p, mmu-miR-3971, mmu-miR-331-3p, mmu-miR-214-3p, mmu-miR-15a-5p
